# MP_ECTOPIC_KIDNEY

Organism: Mus musculus
Source: MSigDB 2026.2.Mm, Mammalian Phenotype Ontology

a kidney located outside of its normal position usually due to failed migration of the ureteral bud and developing metanephric blastema to the renal fossa; the most common example of renal ectopia is a pelvic kidney; other sites of ectopic kidneys include the iliac region, the abdomen, the chest, and, in some cases, the contralateral side, referred to as crossed

Members (8):
Agtr2, Chtop, Cyp26a1, Foxd1, Nog, Pbx1, Ret, Sh3pxd2a

Exact source: MP:0003600
